microRNA set: GO0005777 peroxisome
Species: Mus musculus
Database: miEAA, miRWalk GO mature

microRNAs (21):
- mmu-let-7b-5p
- mmu-miR-124-3p
- mmu-miR-136-5p
- mmu-miR-146a-5p
- mmu-miR-149-5p
- mmu-miR-15a-5p
- mmu-miR-17-5p
- mmu-miR-181a-5p
- mmu-miR-223-3p
- mmu-miR-24-3p
- mmu-miR-26a-5p
- mmu-miR-297a-5p
- mmu-miR-301b-3p
- mmu-miR-30e-5p
- mmu-miR-324-3p
- mmu-miR-340-5p
- mmu-miR-34b-5p
- mmu-miR-362-5p
- mmu-miR-425-5p
- mmu-miR-541-5p
- mmu-miR-9-5p
